Organism: Canis lupus familiaris
Source: Gene Ontology annotations
Aspect: molecular function
Evidence codes: IBA biological aspect of ancestor; IEA electronic annotation

Genes annotated directly (1):
- TRMT1 (tRNA methyltransferase 1): enables, IEA; IBA

GO term: tRNA (guanine(26)-N2)-dimethyltransferase activity
Catalysis of the reaction:guanosine(26) in tRNA + 2 S-adenosyl-L-methionine = 2 H+ + N(2)-dimethylguanosine(26) in tRNA + 2 S-adenosyl-L-homocysteine.
Identifier: GO:0160104
Synonyms: tRNA (guanine(26)-N(2))-dimethyltransferase activity; tRNA (guanosine(26)-N(2))-dimethyltransferase activity; tRNA (m(2)2G26)dimethyltransferase
Parent terms: is a N-methyltransferase activity; is a tRNA (guanine) methyltransferase activity
